# phosphorylation

Organism: Xenopus laevis
Source: Gene Ontology annotations
Aspect: biological process
Evidence codes: ISS sequence or structural similarity

The process of introducing a phosphate group into a molecule, usually with the formation of a phosphoric ester, a phosphoric anhydride or a phosphoric amide.

Genes annotated directly (2):
- tollip.L (toll interacting protein L homeolog): acts upstream of or within, ISS
- tollip.S (toll interacting protein S homeolog): acts upstream of or within, ISS

Further genes annotated to more specific terms (27):
akt1.S, atr.L, aurka.L, aurka.S, ccdc88c.L, chek1.S, csnk1a1.L, dyrk1a.S, ephb1.S, fzd7.L, galk1.L, galk2.L, igf1r.S, insr.L, limk1.L, mastl.L, melk.L, mos.L, nlk.2.S, pnhd.L, pomk.L, rbks.L, stk10.S, stk11.L, tbk1.L,
ulk3.L, wee2.L

Identifier: GO:0016310
Parent terms: is a phosphate-containing compound metabolic process
Child terms with annotated genes: protein phosphorylation (23); carbohydrate phosphorylation (4)
